Organism: Candida tropicalis MYA-3404
Source: Gene Ontology annotations
Aspect: biological process
Evidence codes: IEA electronic annotation

Genes annotated directly (2):
- TPK1 (cAMP-dependent protein kinase catalytic subunit TPK1): acts upstream of or within, IEA
- TPK2 (cAMP-dependent protein kinase catalytic subunit): acts upstream of or within, IEA

Further genes annotated to more specific terms (1):
- HST6 (ATP-binding cassette alpha-factor transporter)

GO term: regulation of conjugation with cellular fusion
Any process that modulates the rate or frequency of conjugation with cellular fusion.
Identifier: GO:0031137
Parent terms: is a regulation of reproductive process
Regulates: regulates conjugation with cellular fusion
Child terms with annotated genes: positive regulation of conjugation with cellular fusion (1)
